Organism: Homo sapiens
Source: Orphanet rare diseases and associated genes

Associated genes (1):
- PLEC (plectin): disease-causing germline mutation(s), PMID:20052759

Disease: Epidermolysis bullosa simplex with muscular dystrophy
A form of epidermolysis bullosa simplex (EBS) characterized by generalized blistering associated with muscular dystrophy.
Identifier: ORPHA:257
Parent terms: is a Rare developmental defect with skin/mucosae involvement; is a Epidermolysis bullosa simplex with extracutaneous involvement; is a Progressive muscular dystrophy; is a Qualitative or quantitative defects of plectin; is a Rare genetic disorder with corneal involvement as a major feature; is a Rare disorder with corneal involvement as a major feature
